Transcription factor: W03F9.2 (C2H2-type domain-containing protein)
Species: Caenorhabditis elegans
Database: TransmiR v3, ChIP-seq

Level 1: binding at a predicted promoter (9):
cel-mir-2221, cel-mir-239a, cel-mir-243, cel-mir-249, cel-mir-354, cel-mir-356a, cel-mir-5549, cel-mir-73, cel-mir-74

Level 2: binding at a promoter supported by high-throughput data (1):
cel-let-7
